# HP_THICKENED_HELICES

Organism: Homo sapiens
Source: MSigDB 2026.2.Hs, Human Phenotype Ontology

Thickened helices. Increased thickness of the helix of the ear. [https://orcid.org/0000-0002-0736-9199]

Members (55):
JKAMP RASA2 PIGW RRAS PIGO PIGY SUPT16H PPP1CB PIGS SPOP PGAP3 SMS TCF4 CBL SOS1 XYLT2 PGAP2 KRAS MARK2 FBN1 RB1 RAF1 RRAS2 NRAS BMP2
CDH2 PBX1 RNU2-2 ZFX PIGV DDX3X GDF11 DYRK1A SEPHS1 EDEM3 NBN H4C5 MAP2K1 LZTR1 SIN3A AFF4 MAP2K2 PTPN11 RIT1 HIVEP2 DIS3L2 FGFR2 MRAS SPRED2 BRAF
TAF1 PIGL HYAL2 ADAMTSL2 SOS2

Exact source: HP:0000391
